GO term: dTMP kinase activity
Species: Dictyostelium discoideum
Database: Gene Ontology annotations
Description: Catalysis of the reaction: dTMP + ATP = dTDP + ADP.
Identifier: GO:0004798
Synonyms: thymidylate kinase activity
Parent terms: is a deoxynucleoside phosphate kinase activity, ATP as phosphate donor
Aspect: molecular function
Evidence codes: IBA biological aspect of ancestor; IEA electronic annotation; ISS sequence or structural similarity

Genes annotated directly (1):
- dtymk (dTMP kinase): enables, IEA; ISS; IBA
